# Diabetic macular edema

Organism: Homo sapiens
Source: Enrichr library DisGeNET
Set type: genes associated with a disease
Resource: https://www.disgenet.org

Genes (10):
CCL2, CTSD, EPO, IL1B, MIR146A, NOS3, POLA1, SOD2, VEGFA, VEGFC
